Transcription factor: Zbtb39 (zinc finger and BTB domain containing 39)
Species: Mus musculus
Database: DoRothEA, low-confidence levels D and E
Confidence scale: A (highest, curated) to E (lowest, predicted from motifs or co-expression)

Confidence E, positive mode of regulation (286):
Zkscan8, Vps13d, Mrps23, Hes1, Zscan29, Exoc8, Tor4a, Zfp398, Pomk, Mocs3, Znfx1, Vapb, Zc3hav1, Opa3, Chpf2, Trmt5, G3bp1, Kmt2d, Gpr75, Zscan25, Nop9, Sgpp2, Tada2b, Zfy2, Setd1b,
Bltp2, Smcr8, Twnk, Chd8, Ephb4, Dgcr8, Ift70b, Unc50, Zfp746, Ubiad1, Arhgap35, Tubb1, Zik1, mt-Nd6, Atg9a, Tfip11, Zfy1, Ankrd37, Rrp1b, Klhl11, Zfp65, Zfp551, Tex261, Gimap6, Itpripl2,
Eid2, Rbm15b, Urb2, Mrps17, Lratd2, Nudt16l2, Zc3h7b, Gtf3c4, Rpusd2, Masp2, Zfp324, Mtcp1, Klf13, Champ1, Vangl1, Stard7, Tsn, Faf2, Polr2b, Prrc2b, Tgfbrap1, Unc119b, Tor2a, Sco1, Mon1b,
Yrdc, D5Ertd579e, Ythdf1, Atxn1l, Bag5, Ncbp2, Ep300, Utp23, Plagl2, Vps26c, Zbtb24, Dnttip2, Ift70a1, Wdr82, Kbtbd6, Tstd2, Sdad1, Nsd1, Tcim, Elk1, Prdm11, Cyb561d1, Hectd1, Rnf41, Slc25a44,
Trmt10c, Ift70a2, Lin37, Supt16, Plpp6, Tbcc, Fastkd5, Rpl7l1, mt-Nd5, Mavs, Ctr9, Usp34, Ccnj, Ddx20, Nploc4, Zfp629, Kbtbd4, Nol9, Eif3a, Cdc42bpb, Eaf1, Kbtbd7, Cstf2t, Polr1b, Zfp740,
Tbc1d7, Ppp1r3d, Huwe1, Pde12, Zkscan4, Amer1, Zfp317, Nip7, Rgp1, Ctdsp2, Klhdc10, Tbc1d16, Extl3, Med18, Luzp1, Zcchc3, Larp1, Tssk4, Brpf1, Kbtbd8, Mad2l1bp, Tgm4, Rtl6, Dync1li2, Cerk,
Fen1, Rnf139, Mief1, Coa7, Nol11, Lcmt2, Ppp1r8, Med1, Zfp3, Ccdc117, Zbtb3, Cbx6, Myd88, Zfp646, Dcaf7, Tmppe, Trmt6, Ints5, Klhl36, Socs7, Ppp1r16b, Zbtb6, Zfp574, Zfp687, Zkscan2,
Trim35, Abt1, Nras, Mphosph10, Map10, 1600012H06Rik, Rbm12, Prkar2a, Dolk, E2f6, Zfp689, D17H6S53E, Pogk, Actrt3, Ubn1, Atxn7l3b, Cbll1, Zkscan3, Fbxw2, Sf3b4, Cul4a, Bahd1, Mtf1, Nudt16, Proser1,
Dnajc14, Aar2, Yy1, Vps18, Gimap7, Cpt2, Son, Ncoa5, Eif5, Ddx28, Fam168b, Ralgapb, Cstf1, Prmt6, Commd1, Zfp106, Cnot11, Wdr81, Mrm2, Hif1an, Pole3, Eif4ebp2, Usp22, Mrpl35, Mfng,
Zfp661, H6pd, Trip12, Zswim1, Bcdin3d, Hps6, Polr2d, Zfp518b, M6pr, Tyw2, Riox1, Fastkd3, Naif1, Ythdf2, Ripk1, Zfp281, Tbc1d14, Atmin, Rnf6, Hic2, Tmem86a, Snip1, Hcfc1, Gcc1, Rnaseh1,
Atxn7l3, Eif1ad, Ppara, Rpp21, Zfp78, Fut4, Commd1b, Stk35, Sephs2, Ice1, Trim26, Sar1b, Gigyf2, Nanp, Utp3, Dbr1, Fbxl18, Gspt2, Mafb, Mtor, Zfp553, Usf3, Trp53rka, Llph, Zfp956,
Trp53rkb, Zscan12, Clp1, Tirap, Mars2, Zfp763, Herc2, Tspyl5, Tpr, Ranbp6, Fbxo9
